Vitreoretinal degeneration
Homo sapiens, Enrichr library DisGeNET

Set type: genes associated with a disease
Resource: https://www.disgenet.org

Genes (10):
COL11A1, COL18A1, COL2A1, COL9A1, COL9A2, COL9A3, CRB1, KCNJ13, NR2E3, VCAN
